# HOXD1 (homeobox D1)

Organism: Homo sapiens
Source: ChEA3 tissue library, upper GI
Content: genes co-expressed with the factor in samples of this tissue

Co-expressed genes (300):
PNRC2P1, BDH2P1, YME1L1P1, RP5-1119A7.11, RP11-261C10.8, DYNLL1P3, AP000654.5, RP5-972B16.2, FKBP4P6, DNAJC19P9, RP11-972K6.1, ASIP, CTAGE9, PGAM4, RP11-1217F2.9, IGHV3-13, RP11-760D2.13, RP11-320L11.2, RAB43P1, YWHAZP3, TNFSF12-TNFSF13, RP11-64B16.2, PCDHGC5, VDAC1P4, RP11-849F2.10,
KRT8P39, LIPJ, HRCT1, USP44, CHIA, CTD-2192J16.24, SUDS3P1, EEF1GP1, INSRR, NRROS, OPN1SW, PLAAT5, BANF1P3, KRT18P4, SLC1A7, FBXL14, RP3-354N19.3, ZNF322P1, FZD9, MT1JP, MTCO3P22, SPATA25, RP11-760D2.7, CLEC4G, CSNK2A3,
ARPC3P1, UBE2Q2P6, NXPH3, NEDD8-MDP1, LILRA4, RPL5P1, RP11-534L20.4, POLRMTP1, AL049829.1, VEZF1P1, PCDHGA12, AC005534.6, RTL1, NUDT18, RPL4P5, RP11-302B13.5, COX20P1, RGL4, IGHV3-74, RP11-529J17.3, MS4A5, FAM222A, CASZ1, PCDHGB8P, RP11-544O24.2,
BAGE2, IGHV3-66, AF131216.1, RP11-231C18.3, C9orf153, P2RY13, TM2D1, LMTK1, PTGIS, CNOT6LP1, PRLR, CTSG, RP11-6B6.3, CD2, ADAMTS15, OBSCN-AS1, PNPLA6, H2BP1, FAM219A, MYH7B, KLHDC7A, HGFAC, PODN, RP11-288E14.2, DGCR8,
CDON, FNDC9, ASB11, C14orf132, CTD-3105H18.16, MRPS12, BCRP2, NR4A3, NBPF25P, TPSD1, CTD-3148I10.9, TRPV4, BMS1P8, RP11-887P2.3, GOLPH3L, RP11-134F2.8, ENAM, AC009065.1, AC240274.1, RP13-130D24.1, IGSF11, MAP7D2, MAP3K3, INA, PCDHAC1,
RPL4P4, GP5, VNN2, GGTLC2, C19orf48P, RPS16P8, H4C9, BCL7B, SLC16A12, DNAH10OS, FOXD3, HRH3, PKP4, LL0XNC01-116E7.1, XXBAC-B444P24.10, AP000350.6, RAC1P1, ELAPOR1, AC026271.5, PLPP4, AZGP1, PPBP, PLEKHM3, EEF1A1P9, CLEC16A,
KIAA0513, RPL7P21, CELSR3, TMEM120B, MARS2, TAF5L, ANKRD33B, PLPP6, KL, ZNF200, PCDHA11, GGT1, SCARA5, MCM9, DENND5B, ZNF862, KALRN, UBALD2, GTF2IRD1, INMT, PTPN20, SLC43A2, EPB41L1, CDK18, ODAPH,
SP140, EXD1, ERC2, C19orf44, AOX1, ZSWIM6, RIN2, TMEM171, CCDC158, ADGRF5, NECAP1, ZFAND3, ACP2, RP11-260N14.1, TNFSF13B, MFGE8, IFRD2, ACTN2, MTND4P12, LRRC31, ERCC6L2, TLR8, CRB2, NPM1P21, KCNH7,
CDC50B, AGTR1, LINGO2, INKA2, PTPRQ, KDF1, TMEM179, STMN2, AC010886.2, ECEL1P2, PEAK3, METTL24, AC004386.4, SNHG33, CLYBL, CD300LG, RP11-51L5.7, LRPPRC, THSD7B, CTB-159G17.3, RP11-815J4.6, RPSAP40, LSMEM2, ZBTB18, MAP2,
FOXI2, TUBBP1, NEUROD4, CLCN4, TBC1D14, TMEM222, SOBP, ABCA7, HOXD8, DTNA, REXO1, STMN1, PRR15L, DCDC2B, SYS1-DBNDD2, TPT1P1, TUBG1P, ETS1, ARHGEF37, ISM1, TOMM40L, RP5-1107A17.2, MAGED4, ATP13A2, RASD1,
RASA1, EPAS1, SLC7A11, F8, LOXHD1, DDX25, CREBL2, SOX4, NCAN, MGAT4A, GLP2R, CSRNP1, CTSF, MYT1, RP11-136C24.3, SV2A, STS, TRAF1, TMEM196, RP11-416H1.1, MARF1, FBXL4, GAPDHP2, HCN2, UGT2A1,
SGK1, RP1-97D16.1, ADCY3, PCDH11Y, RPL7AP14, CNR1, LONRF1, STOML1, MT1M, LILRB2, B3GALNT2, CIB2, NPR1, ZNF429, DLL3, MIR1199, HSD17B12, AC011043.2, AC011841.1, GRM2, EVA1C, ACTN3, TATDN2P2, ZBTB44, CNGA3
